# RNF113B

Organism: Homo sapiens
Source: Enrichr library Enrichr Submissions TF-Gene Coocurrence
Set type: genes that most often occur with a transcription factor in gene lists submitted by users
Resource: http://amp.pharm.mssm.edu/Enrichr

Genes (299):
MCF2L, ZFP36L1, CEBPB, ABR, KLF5, S100P, STK24, ID3, ALCAM, DLC1, ZMIZ1, BCL6, RHO, THSD4, ADH7, AMZ1, IRF1, SGK3, MLF2, DUSP1, KLF9, MED30, NRP1, MAP1LC3C, SPRY1,
ANKRD10, HIF3A, ITPRIP, IL6, MYOF, TP63, CEBPD, PTGIS, FGFR1, NR2F2, ZNF706, KCNMA1, HHAT, ID1, ENC1, DENND5B, TGM2, MAN1C1, IRF2BP2, LEP, BNC1, PCCA, SLC45A4, CXXC5, C1QTNF1,
GADD45B, DAPL1, CXCL10, DSP, GATA3, VSIG2, CREB5, TBX3, NDST1, KRT8, LRIG1, NFIX, EFNA5, NARS2, CD9, AHNAK, NFATC2, FMN1, GLDC, MAFB, DNPEP, SERPINB8, CYP1B1, COL16A1, RGS16,
DKK1, GREB1, TLE3, IL1B, THBS2, CTDSP2, NBPF15, RGS18, SOCS3, NR5A1, CITED2, TRAF3, KRT7, ADAMTSL1, RNF157, SLC16A3, GHSR, CD82, EGFR, DDI1, ST3GAL1, DUSP5, TSC22D1, BHLHE40, COL12A1,
SH3BP5, KCNMB3, PPIF, SLC8A1, FGL2, DHX15, PCDHGA5, ACKR3, BCL9L, LIPC, JAG1, SDK2, HSPH1, SLC2A5, EGR1, PDE4DIP, CELSR1, CDC7, EFNA2, HOOK2, MYEOV, DPYSL2, SYNE3, EDN2, ATF3,
MYB, ZEB2, THBS1, GLI2, PKN1, FARP1, JUNB, PLEKHB1, TRIM55, NCOR2, ETS1, PPARGC1A, FOXF1, ARHGAP21, H3C7, TPM1, IFIT3, A4GALT, CPA4, RSAD2, NOL6, DUSP10, CYRIA, ABLIM1, PRDM14,
GYPC, HHEX, FHL2, NAV2, PPFIBP2, DHX8, CPNE1, DDIT4, CREB3L1, PFKFB3, SPTBN2, LYZL1, CDKN1A, MYO16, CYP21A2, HEG1, NEDD4, HYAL1, CXCR4, UTRN, HDAC9, LPAR6, EDN1, EFNB2, SLC7A5,
CCN5, CDC42EP1, SMAD3, FBXO32, SORBS2, GSE1, JPH3, NEK2, KBTBD6, RASD1, AURKB, CFAP251, CACNA1E, CPXM2, DCAF4L2, DUSP29, RGMB, SMIM29, LPAR1, KLF4, DLX2, KAZALD1, PCDH9, RNF144A, MGST1,
PGR, FLRT2, PAEP, FEM1C, LHFPL3, EMP1, STC2, HLX, DST, ESR1, SPATA8, RARA, LCOR, NEDD9, TRIB1, ZNF503, CSTB, AKAP12, PRG2, KLF12, HES1, ANXA2, SMAD7, ZNF184, RET,
LGALS12, PTP4A3, MME, PRICKLE2, SYT12, SLC6A2, HAPLN1, LIF, SREBF1, ST3GAL4, CCNL1, MMP25, PABPC3, NEDD4L, LPIN1, CCR7, NFIA, HOOK1, GSG1, NAV1, GRM8, HIF1A, PRDM1, FRY, TACSTD2,
PITRM1, PXDN, ZIC1, OSER1, MKNK2, DUSP6, PIK3R1, PIM1, MAP3K8, MELTF, TIMP3, ZBTB20, TNS3, RERE, ZNF608, SLURP1, FOXC1, FOS, POLR2D, DHRS3, ARL4D, DNAJB6, ZNF703, SOX9, EFNA1,
GDF15, PKM, CCL2, CSNK1A1L, CD180, KRT13, NCOA3, ADRB1, LOXL1, IFFO1, ANKRD29, AJAP1, TINAGL1, LOXL2, PRMT8, NFE2L3, KLF6, PRKCSH, RIMBP2, EN2, PLEKHH1, IQCN, POLR1G, MKI67
